Organism: Homo sapiens
Source: Harmonizome dataset HMDB Metabolites of Enzymes
Set type: metabolite
Association: protein-metabolite associations by manual literature curation
Measurement: association by literature curation

Genes (34):
APOA1, APOA4, APOA5, APOB, APOC3, APOE, CD36, CEL, CES1, CETP, CPT1A, CPT1B, CPT2, DGAT1, DGAT2, LIPA, LIPC, LIPE, LIPF, LIPG, LPL, MGLL, MOGAT1, MOGAT2, MOGAT3,
MTTP, P4HB, PLB1, PNLIP, PNLIPRP1, PNLIPRP2, PNPLA3, PNPLA4, SLC27A1

Set: TG(20:3(5Z,8Z,11Z)/20:0/20:3n6)
Link: http://www.hmdb.ca/metabolites/HMDB50947
